ZBTB22 (zinc finger and BTB domain containing 22)
Homo sapiens, ChEA3 tissue library, fibroblast

Content: genes co-expressed with the factor in samples of this tissue

Co-expressed genes (300):
FKBP8, ZBTB7B, PPP1R9B, DNAJB2, EXOC7, TMEM250, CNOT12, ATXN7L3, EVI5L, ORMDL3, TAOK2, MEGF8, UBXN6, USP20, CD99L2, SLC38A10, ZSWIM8, AP2A1, SBF1, ADD1, NUCB1, TMEM259, LAMB2, ZC3H7B, PKD1,
ZBTB47, PIP4K2B, MIB2, ZBTB4, ST6GALNAC6, FKBP10, CHPF2, ANXA6, RXRB, ABR, THRA, ARAP1, BTBD2, PPP6R2, PTPA, ATP8B2, NUMA1, AKT1, RGP1, ZNF512B, TMEM129, WDTC1, SH3GLB2, RAB11FIP3, PLXNA1,
CUL7, LZTS2, KIFC2, ZFTRAF1, MRC2, CDC42BPB, TMEM240, ISY1-RAB43, TLE5, BLTP2, USF2, GPSM1, MAN2B1, ARHGEF25, EHBP1L1, APH1A, NFE2L1, PLXNB2, GNA11, MAN1B1, RING1, TBKBP1, PKN1, SLC4A2, ABL1,
GIPC1, SDF4, TRAF7, RUSF1, NDST1, PLEKHM2, CTIF, ZER1, HDAC5, MINK1, RP11-958N24.1, MLLT6, ADGRA2, LAMP1, MLLT1, ABCA2, SCYL1, CENPB, CD151, RXRA, INPPL1, GRINA, DCAF8, KIRREL1, POFUT2,
TBC1D9B, EMILIN1, CTDSP1, TFE3, PEX5, SLC39A7, DGCR2, PIK3R2, CSNK1G2, MAPK8IP3, CIC, NIBAN2, ATRN, LDB1, LRP3, LEMD2, DLG4, DVL1, CLIP2, MGAT4B, SUPT5H, CMTR1, VPS26B, PPP1R12C, KHNYN,
GRAMD4, GALNT2, C15orf62, CEP170B, SMG5, SLC12A4, ARFGAP1, TSC22D4, MAST2, CHD3, SBNO2, DAPK3, NAGLU, CIRBP, GPR107, ARHGEF2, GRK2, MAP7D1, AP2A2, NELFB, MAPKAPK2, GNAI2, WDR82, TBC1D2B, KCTD17,
MOGS, MBTPS1, EEF2, SLC66A2, TSPAN17, USP19, HDLBP, ADAM15, SPTAN1, CERCAM, ZNF358, PLXND1, RAB11FIP5, RAD23B, FAM168B, SLC35E2B, SCAP, ERF, NSMF, ZNF646, IRF2BP1, USP35, TEKTIP1, KDM5C, ADCY6,
MPRIP, EML3, DMPK, LZTR1, FZR1, LOXL1, CLSTN1, SEC61A1, PI4KA, LONP1, PGAP6, TOM1L2, CTSZ, SCAF1, RNF40, PHF1, ARHGEF11, ZNF316, ERGIC1, STX5, STRN4, LLGL1, GNB2, ACAP3, ABHD17A,
GBF1, SYDE1, FAM168A, OSBPL5, RABL6, DENND5A, FBXW5, GDI1, FLNA, ZNF205, RRBP1, SENP3, PTK7, STK11, NBR1, CALM3, CUEDC1, PKD1P1, PTPRM, DLST, ARHGEF40, CTDSP2, AP1S1, GNL1, RALGDS,
CALCOCO1, ZNF653, CD81, NOMO1, RP11-1212A22.1, MAZ, CICP14, MXRA7, PLEKHO2, ZNF777, TNRC18, COL16A1, MFN2, CYTH3, BAG6, SNX33, TEF, SND1, SNRNP70, ESYT2, SNPH, PIP5K1C, ANAPC2, NFKBIL1, LRP1,
SERPINH1, RAB35, KCTD11, RIC8A, INTS1, FBXL19, UBE2Z, DCTN1, CHPF, SPEG, PNPLA6, COL5A2, MYO18A, RETSAT, FURIN, NCKAP5L, EIF4H, TNK2, ARHGAP35, WIZ, SLC2A4RG, TMEM63B, REPIN1, B4GALT2, PWWP2B,
P4HB, TMEM184B, TRPC4AP, RARA, LASP1, SEC24C, P3H3, APP, PFKL, TAB1, MMP14, IFT140, WDR81, BSDC1, DAB2IP, EVC, ATP9A, KANK2, GNB1, MAPK11, UPF1, PRX, GLYR1, SH2B1, ARHGAP23
